GO term: L-leucine binding
Species: Escherichia coli K-12
Database: Gene Ontology annotations
Description: Binding to L-leucine, 2-amino-4-methylpentanoic acid.
Identifier: GO:0070728
Parent terms: is a amino acid binding; is a carboxylic acid binding; is a cation binding
Aspect: molecular function
Evidence codes: IPI physical interaction

Genes annotated directly (1):
- livK (L-leucine/L-phenylalanine ABC transporter periplasmic binding protein): enables, IPI with L-leucine PMID:14672931
